Organism: Caenorhabditis elegans
Source: Alliance of Genome Resources curated wild-type expression

Genes expressed here (2):
- elt-6 (Transcription factor elt-6): (Nematoda Life Stage, in situ reporter) PMID:11532911
- egl-18 (Putative transcription factor egl-18): (Nematoda Life Stage, in situ reporter) PMID:11532911

Structure: ABalpapapapa
embryonic cell
Identifier: WBbt:0006214
Parent terms: is a apoptotic cell; is a embryonic cell
